# tRNA pseudouridine(55) synthase activity

Organism: Arabidopsis thaliana
Source: Gene Ontology annotations
Aspect: molecular function
Evidence codes: IBA biological aspect of ancestor; IEA electronic annotation

Catalysis of the reaction: uridine(55) in tRNA = pseudouridine(55) in tRNA.

Genes annotated directly (2):
- AT1G20410 (Pseudouridine synthase family protein): enables, IEA; IBA
- AT5G14460 (Pseudouridine synthase family protein): enables, IEA

Identifier: GO:0160148
Parent terms: is a tRNA pseudouridine synthase activity
